Organism: Mus musculus
Source: Alliance of Genome Resources disease annotations
Evidence codes: IEA electronic annotation; TAS traceable author statement

Associated genes (2):
- Col1a1 (collagen, type I, alpha 1): implicated via orthology, IEA based on COL1A1 (Hsa)
- Dspp (dentin sialophosphoprotein): implicated, TAS (Dspp<tm1Kul>) PMID:12721295 | implicated via orthology, IEA based on DSPP (Hsa)

Disease: dentinogenesis imperfecta
A tooth disease characterized by discolored, opalescent teeth that has material basis in mutation in the DSPP gene on chromosome 4q22.
Identifier: DOID:4154
Synonyms: capdepont teeth; Dentinogenesis Imperfecta 1; Dentinogenesis Imperfecta, Shields Type 2; Dentinogenesis Imperfecta, Shields Type Ii; DENTINOGENESIS IMPERFECTA TYPE 2; Dentinogenesis Imperfecta without Osteogenesis Imperfecta
Parent terms: is a autosomal dominant disease; is a tooth disease; is a Tooth Abnormalities
Child terms with annotated genes: osteogenesis imperfecta type 1 (1)
